# negative regulation of regulatory ncRNA-mediated heterochromatin formation

Organism: Gallus gallus
Source: Gene Ontology annotations
Aspect: biological process
Evidence codes: IBA biological aspect of ancestor

Any process that decreases the frequency, rate or extent of non-coding RNA-mediated heterochromatin formation.

Genes annotated directly (3):
- ERI1 (exoribonuclease 1): involved in, IBA
- ERI2 (ERI1 exoribonuclease family member 2): involved in, IBA
- ERI3 (ERI1 exoribonuclease family member 3): involved in, IBA

Identifier: GO:0060906
Synonyms: negative regulation of ncRNA-mediated heterochromatin formation; negative regulation of RNAi-mediated heterochromatin assembly
Parent terms: is a regulation of regulatory ncRNA-mediated heterochromatin formation; is a negative regulation of heterochromatin formation; is a negative regulation of gene silencing by regulatory ncRNA
Regulates: negatively regulates regulatory ncRNA-mediated heterochromatin formation
